Organism: Xenopus laevis
Source: Xenbase phenotype annotations

Genes whose perturbation gives this phenotype (2):
- spib.S (Spi-B transcription factor S homeolog): morpholino injection PMID:18594023
- spib.L (Spi-B transcription factor L homeolog): morpholino injection PMID:18594023

Phenotype: abnormal development of myeloid cell
An abnormal development of the myeloid cell.
Identifier: XPO:0132347
